Organism: Homo sapiens
Source: ChEA3 tissue library, innate immunity
Content: genes co-expressed with the factor in samples of this tissue

Co-expressed genes (300):
STUM, ZFHX3, HAO1, DUX4L9, ATP7B, NDUFS5P5, PROB1, MBOAT4, C2orf78, ANKRD30BL, IFNA22P, FOXB2, MED6P1, WARS1P1, HMGB1P17, CTAGE6, IFNA6, IFNA2, IFNWP5, MSGN1, SAMD13, IFNWP18, IFNWP9, RP11-385J1.3, SCAND3P1,
H2AC19, NR5A2, FEZF2, KRTAP4-3, GLRX5, GALNT3, SCGB1D5P, H4C11, AC006160.8, SACK1A, SCT, IFNA8, TMEM267, IGHJ2P, GLYATL1B, RP11-69H7.4, IFNA17, IKZF2, RP11-449D8.3, HRNR, RP11-101P17.14, NRSN1, RP11-47A17.2, PMCH, PCED1CP,
PPEF2, GSX2, LIPJ, IFNA7, RPS17P11, DSC1, NLRP7, IFNA11P, SMIM5, AC018634.9, SH2D4A, PLLP, RP11-44N12.4, KHK, WNT10A, BET1, IFNW1, ZNF75A, PUS10, H2AC20, IFNA5, IL12A, IGHD3-16, HOMER1, ZFAT,
URAD, C1orf185, CLECL1, IGHJ1P, AC022819.1, H2BC4, KCNG2, IQCB2P, LLNLF-191E4.2, SPATA24, H4C13, THAP12P5, DBF4, IFNA10, KRT18P22, PGBD4P5, ASAH2B, IFNA14, IGHD2-15, IGHD3-10, IFNLR1, IFNE, OR4D6, RP11-1348G14.6, IGHV3OR16-11,
DRD4, IFNA4, ZNF354B, ERLN, HARS1, RNF115, CNGB3, RP11-232D9.4, IFNA13, CBY2, SEC61B, USP17L9P, PTCH2, GUCY1A1, GSG1L, FAM201B, PAFAH2, H4C4, H3C13, AKT2, IFNA1, H4C8, RP11-468N14.12, TRBV1, NGLY1,
WFDC5, AMN, IRF7, LRRC26, CSKMT, AC005086.3, H2AC21, RP1-276J11.3, MAP2K6, KLHL33, TEX101, PHKBP1, OR51G2, SSTR3, CDR2, H2BC18, MACC1, OR5BR1P, DKK1, TXNDC5, PIK3CG, DNM1P47, KCTD19, RPS27P5, RP11-432M8.1,
IGHD3-22, CTA-444M12.3, OR5A1, IGKV5-2, TTTY25P, PHB2, EIF1AXP2, AC135999.2, RPS29P13, IGHV8-51-1, RP11-61D1.2, RP11-132E11.4, PRAMEF6, OR4A1P, MTND4LP20, KRTAP20-4, AC134915.1, SERBP1P2, RP11-204E4.4, POU5F1P2, OR2G2, GU182357.6, TPMTP3, MTATP6P13, KB-1582A10.2,
RP11-342F17.1, RP11-373D7.1, OR5P3, IGHD2-8, NDUFA5P7, H3C11, IGHD3-9, TP53TG3, TTI2, SLC6A21P, RP11-747I9.1, OR10D3, IFNA21, H4C6, RPS6KA4, RP11-1325J9.1, AC006326.3, AMZ2P2, DUTP5, RP11-12N13.1, RP11-242C24.3, RP11-266I3.8, AC005040.3, ELK2BP, RPL36P20,
VN1R53P, ATP5MC1P8, RP4-663N10.3, AC073091.2, RNASE12, CIB2, MOB1AP2, KRTAP9-3, CDC27P2, ELOCP11, ELOCP16, MTCYBP12, RP11-1030E3.2, RPL31P40, OR7A11P, USP17L13, OR51I2, HMGB3P15, RP11-162D9.1, RP11-56O18.1, VTA1P1, MTND6P12, NEK8, RP11-144A16.3, CLIC5,
H4C2, SNRPGP13, IL18RAP, CD2AP, RARRES2P5, RP11-529J17.1, OR10R2, RP13-313G19.2, LSM6P2, MTND5P7, DEFT1P, TNFSF4, ZDHHC20P2, RBMY2WP, OR13C4, MYCL, IFNL1, SPPL2C, IFNWP4, TMEM207, OR8J3, C5orf34, MTCO1P44, TLR7, RP11-804M7.2,
RP11-140C18.2, RP11-563H6.1, DAZ1, RP11-359P18.1, RP11-235G24.2, LRRC14B, TRIM51CP, RP11-69A21.2, OR4A18P, RPL7P37, RP5-1193P9.4, GXYLT1P2, ARAFP2, MTND6P17, OR11M1P, RP5-944M2.4, AC138028.1, OR10H3, MZB1, AC092066.6, CTB-152G17.4, RP11-208C17.4, RP11-373A6.1, MTCO2P29, PLAC8,
RBMY2JP, VDAC1P4, C21orf91, DUSP11, RPL32P35, CTD-2547E10.3, RBMY1D, RP11-472E5.3, AC002069.6, RP11-55C6.1, PNLIPRP2, OR12D1, MTCO3P30, RP11-62L10.1, OR52A5, PAIP1, OR2AF1P, TRDV3, RP11-223J15.2, CLIC3, SLA2, GPR34, RP11-395E19.4, RP11-296L20.1, GCNT1P2

Transcription factor: HOXC12 (homeobox C12)
